Organism: Rattus norvegicus
Source: Gene Ontology annotations
Aspect: molecular function
Evidence codes: IBA biological aspect of ancestor; IEA electronic annotation; ISO sequence orthology; ISS sequence or structural similarity

Genes annotated directly (9):
- Lamp1 (lysosome associated membrane protein 1): enables, ISS; ISO
- Lamp2 (lysosome associated membrane protein 2): enables, ISS; ISO
- Lynx1 (Ly6/neurotoxin 1): enables, ISO
- Rack1 (receptor for activated C kinase 1): enables, IEA; ISO
- Stom (stomatin): enables, IBA; ISO
- Stoml1 (stomatin like 1): enables, IBA; ISO
- Stoml3 (stomatin like 3): enables, IBA
- Tmc7 (transmembrane channel-like 7): enables, IEA; ISO
- Wnk4 (WNK lysine deficient protein kinase 4): enables, ISS; IEA; ISO

Further genes annotated to more specific terms (35):
Micu1, Calm1, Scn1b, Ensa, Ano9, Tnni3, Camk2d, Cav3, Gstm2, Cftr, Pacsin3, Pcsk9, Stx1a, Prkacb, Rrad, Fkbp1b, Wwp2, Slc30a1, Commd1, Calm3, Cav1, Mcub, Kcna5, Alox15, Calm2,
Gstm7, Prkaca, Kcne4, Wnk1, Wnk3, Ywhae, Nedd4l, Itpr1, Nedd4, Scn3b

GO term: ion channel inhibitor activity
Binds to and stops, prevents, or reduces the activity of an ion channel.
Identifier: GO:0008200
Parent terms: is a channel inhibitor activity; is a ion channel regulator activity
Child terms with annotated genes: calcium channel inhibitor activity (15); chloride channel inhibitor activity (2); potassium channel inhibitor activity (14); sodium channel inhibitor activity (7)
